Gene set: mitogen-activated protein kinase kinase kinase binding (GO:0031435)
Species: Caenorhabditis elegans
Database: WormEnrichr library GO Molecular Function GeneRIF Predicted zscore
Set type: genes predicted for the term from their co-expression with genes already linked to it

Genes (200):
fln-2, lst-6, camt-1, toe-4, unc-79, unc-33, ptp-3, frm-3, egl-4, dnbp-1, K02A6.3, F59E12.6, unc-103, vhp-1, zfp-1, dys-1, qui-1, nrx-1, inx-1, pde-6, xbx-5, B0198.3, olrn-1, unc-68, tax-6,
mdt-15, egl-10, zoo-1, egl-2, pezo-1, vps-50, R04E5.8, M02E1.1, pac-1, inx-10, pef-1, gpb-1, Y57G11C.18, rbc-2, rgs-6, plx-1, K09F5.6, dip-2, mnk-1, F32B5.7, mig-39, nkb-1, aex-3, T13H5.1, gap-1,
Y50D7A.8, W06H8.6, dkf-2, Y17G7B.21, ipla-2, pry-1, set-16, unc-44, gbb-1, let-756, pqn-87, nlr-1, unc-53, hecd-1, F32B5.6, C34B4.2, unc-14, daf-5, F07C6.4, mca-3, F46G10.2, dyn-1, hipr-1, skn-1, unc-83,
unc-49, unc-34, dlk-1, gfrl-1, rpi-2, pis-1, cebp-1, R06C1.6, mrp-1, nhl-2, zfh-2, T04C9.1, kcc-2, adm-2, mig-38, unc-16, jac-1, pad-1, sea-2, sma-9, unc-13, cdh-1, let-526, plc-1, plx-2,
mrp-2, mml-1, lev-10, pkc-1, tent-5, aakg-1, nlg-1, lin-14, tol-1, ckk-1, eat-6, unc-2, sup-37, F26F12.3, ndnf-1, frm-1, abts-3, egl-8, rbc-1, egl-19, K10C3.4, bug-1, rbf-1, kin-29, exc-5,
T23F2.2, unc-36, T28D6.4, tbc-14, egl-27, rpm-1, pld-1, C33E10.4, gpcp-1, dgk-1, spc-1, rabx-5, pde-2, egl-44, ncr-1, hda-4, acy-3, unc-10, unc-26, jph-1, slo-1, Y43F8C.3, ptp-1, Y39G10AR.11, daf-2,
bam-2, lin-59, K05F1.6, kpc-1, ace-2, unc-70, tub-2, spv-1, hif-1, F28C1.3, Y64G10A.7, phkb-1, dep-1, par-1, pde-4, twk-2, C34F6.10, nhr-3, ilcr-1, Y54G2A.26, T28B11.1, nhr-88, wdfy-3, sem-4, magi-1,
gon-2, Y71G10AR.4, atgp-1, mpz-1, rin-1, shn-1, frm-7, C24A8.6, pitp-1, vab-1, mef-2, hlh-30, unc-82, ZK470.2, klp-4, unc-116, vab-10, daf-4, fmil-1, miz-1, mlk-1, akap-1, ckr-2, unc-73, exc-7
